Inferiorly positioned umbilicus
Homo sapiens, Human Phenotype Ontology gene annotations

The position of the umbilicus (belly button) is abnormally low (inferior).

Identifier: HP:0032527
Synonyms: Low set umbilicus; Low-set umbilicus
Parent terms: is a Abnormal umbilicus morphology

Genes with this phenotype in their diseases (1):
- RIPK4 (receptor interacting serine/threonine kinase 4): Bartsocas-Papas syndrome 1 (OMIM:263650, 4/4)
